GO term: L-cystine transmembrane transporter activity
Species: Mus musculus
Database: Gene Ontology annotations
Description: Enables the transfer of L-cystine from one side of a membrane to the other.
Identifier: GO:0015184
Parent terms: is a sulfur amino acid transmembrane transporter activity; is a L-amino acid transmembrane transporter activity; is a modified amino acid transmembrane transporter activity
Aspect: molecular function
Evidence codes: IBA biological aspect of ancestor; IDA direct assay; IEA electronic annotation; IMP mutant phenotype; ISO sequence orthology; ISS sequence or structural similarity

Genes annotated directly (3):
- Slc1a4 (solute carrier family 1 (glutamate/neutral amino acid transporter), member 4): enables, IEA; ISO
- Ctns (cystinosis, nephropathic): enables, IDA PMID:12370309; IMP PMID:12370309; IMP (occurs in forebrain) PMID:17977621; IMP (occurs in cerebellum) PMID:17977621; 5 more
- Slc7a9 (solute carrier family 7 (cationic amino acid transporter, y+ system), member 9): enables, ISS; IBA; IEA; ISO
